Compounds and their targets, DGIdb
Organism: Homo sapiens
Each line gives the genes, then the name.

STAT3 (inhibitor; GuideToPharmacology) -> TTI-101
STAT3 (inhibitor; GuideToPharmacology) -> SD-36
STAT3 (inhibitor; GuideToPharmacology) -> LLL12
STAT3 (inhibitor; GuideToPharmacology) -> STAT3 INHIBITOR 8Q
STAT3 (inhibitor; GuideToPharmacology) -> COMPOUND 6F [PMID: 35476936]
STAT4 (NCI) -> INTERLEUKIN-12
STAT4 (NCI) -> DNA METHYLTRANSFERASE INHIBITOR
STAT5A (GuideToPharmacology); CRBN (GuideToPharmacology) -> AK-2292
STAT5A (TTD) -> Indirubin derivative 1
STAT5A (TTD) -> PMID26394986-Compound-56
STAT5A (TTD) -> PMID26394986-Compound-57
STAT5B (CIViC) -> MULTI-SUBTYPE NATURAL HUMAN LEUKOCYTE INTERFERON ALPHA
STAT6 (DTC) -> NSC-607097
STAT6 (inhibitor; GuideToPharmacology) -> COMPOUND 19A [PMID: 26506089]
STING1 (TTD) -> MK-1454
STING1 (agonist; ChEMBL, GuideToPharmacology, TTD) -> ADU-S100
STING1 (agonist; GuideToPharmacology) -> 2'3'-CGAMP
STING1 (agonist; GuideToPharmacology) -> STING AGONIST 3
STING1 (agonist; GuideToPharmacology) -> ULEVOSTINAG
STING1 (agonist; GuideToPharmacology) -> COMPOUND 40 [PMID: 33470814]
STING1 (agonist; GuideToPharmacology) -> DIABZI-4
STING1 (agonist; GuideToPharmacology) -> SNX281
STING1 (agonist; GuideToPharmacology) -> STING AGONIST 2
STING1 (agonist; GuideToPharmacology) -> COMPOUND 53 [PMID: 33038794]
STING1 (inhibitor; GuideToPharmacology) -> H-151
STK11 (CGI); PRKAA1 (TEND, TdgClinicalTrial) -> PHENFORMIN
STK11 (DTC) -> AMPKINONE
STK17A (inhibitor; GuideToPharmacology) -> COMPOUND 7 [PMID: 34333981]
STK33 (inhibitor; GuideToPharmacology); AURKB (inhibitor; GuideToPharmacology) -> COMPOUND 1 [PMID: 21742770]
STK4 (inhibitor; GuideToPharmacology) -> IHMT-MST1-58
STK4 (inhibitor; GuideToPharmacology); STK3 (inhibitor; GuideToPharmacology) -> XMU-MP-1
STK4 (inhibitor; GuideToPharmacology); STK3 (inhibitor; GuideToPharmacology) -> SBP-3264
STS (DTC) -> 17ALPHA-3'-TRIFLUOROMETHYLBENZYLESTRADIOL
STS (DTC) -> 17ALPHA-3'-BROMOBENZYL ESTRADIOL
STS (NCI); GNRHR (agonist; GuideToPharmacology, TTD) -> TRIPTORELIN
STS (NCI); PRL (NCI); SLCO1B1 (PharmGKB) -> ESTRONE SULFATE
STS (TTD) -> PGL-2
STS (TTD) -> PGL-2001
STS (TTD); CA2 (TTD) -> STX-140
STS (TdgClinicalTrial) -> PGL2001
